Transcription factor: H2AZ1 (H2A.Z variant histone 1) (part 3 of 4)
Species: Homo sapiens
Database: TFLink, small- and large-scale evidence

Targets, continued:
MRPL39, MRPL4, MRPL40, MRPL41, MRPL42, MRPL43, MRPL44, MRPL45, MRPL47, MRPL48, MRPL50, MRPL51, MRPL52, MRPL53, MRPL54, MRPL55, MRPL57, MRPL58, MRPL9, MRPS10, MRPS12, MRPS14, MRPS15, MRPS16, MRPS17,
MRPS18A, MRPS18B, MRPS18C, MRPS2, MRPS21, MRPS22, MRPS23, MRPS24, MRPS26, MRPS27, MRPS28, MRPS30, MRPS31, MRPS33, MRPS34, MRPS35, MRPS5, MRPS6, MRPS7, MRPS9, MRRF, MRS2, MRTFA, MRTFB, MRTO4,
MS4A15, MS4A18, MS4A3, MS4A5, MS4A6E, MS4A8, MSANTD2, MSANTD3, MSANTD4, MSGN1, MSH2, MSH3, MSH6, MSI1, MSI2, MSL2, MSL3, MSLN, MSMO1, MSMP, MSR1, MSRA, MSRB1, MSRB2, MSRB3,
MST1, MST1R, MSTO1, MSX1, MSX2, MT-CO1, MT-CYB, MT-ND1, MT-ND2, MT-ND3, MT-ND4, MT-ND4L, MT-ND5, MT-ND6, MT1E, MT1F, MT1M, MT1X, MT2A, MTA1, MTA2, MTA3, MTAP, MTARC2, MTBP,
MTCH1, MTCH2, MTCL1, MTCL2, MTCP1, MTDH, MTERF1, MTERF2, MTERF3, MTERF4, MTF1, MTF2, MTFMT, MTFP1, MTFR1, MTFR1L, MTFR2, MTHFD1, MTHFD1L, MTHFD2, MTHFD2L, MTHFR, MTHFS, MTIF2, MTIF3,
MTLN, MTM1, MTMR1, MTMR10, MTMR11, MTMR14, MTMR2, MTMR3, MTMR4, MTMR7, MTMR8, MTMR9, MTNAP1, MTNR1A, MTO1, MTOR, MTPAP, MTPN, MTR, MTRES1, MTREX, MTRF1, MTRF1L, MTRFR, MTRNR2L8,
MTRR, MTSS1, MTSS2, MTTP, MTURN, MTUS1, MTUS2, MTX2, MTX3, MUC1, MUC13, MUC19, MUC21, MUC3A, MUC7, MUCL1, MUL1, MUS81, MUSK, MVB12A, MVB12B, MVD, MVK, MX1, MXD1,
MXD3, MXD4, MXI1, MXRA7, MYADM, MYADML2, MYBBP1A, MYBL1, MYBL2, MYBPC1, MYBPC2, MYC, MYCBP, MYCBP2, MYCL, MYCN, MYCT1, MYD88, MYDGF, MYG1, MYH10, MYH14, MYH3, MYH9, MYL1,
MYL11, MYL12A, MYL12B, MYL4, MYL5, MYL6, MYL6B, MYL7, MYL9, MYLIP, MYLK, MYNN, MYO10, MYO15A, MYO15B, MYO16, MYO18A, MYO18B, MYO19, MYO1A, MYO1B, MYO1D, MYO1E, MYO1F, MYO1H,
MYO3B, MYO5A, MYO5B, MYO5C, MYO6, MYO7A, MYO7B, MYO9A, MYO9B, MYOCD, MYOF, MYOM1, MYOM2, MYOM3, MYORG, MYOT, MYOZ1, MYOZ2, MYPN, MYPOP, MYRF, MYRIP, MYSM1, MYT1L, MYZAP,
MZF1, MZT1, MZT2A, MZT2B, N4BP1, N4BP2, N4BP2L2, N4BP3, NAA10, NAA15, NAA16, NAA20, NAA25, NAA30, NAA35, NAA38, NAA40, NAA50, NAA60, NAA80, NAAA, NAALADL2, NAB1, NAB2, NABP1,
NABP2, NACA, NACC1, NACC2, NADK, NADK2, NADSYN1, NAE1, NAGA, NAGK, NAGLU, NAGPA, NAGS, NAIF1, NAIP, NALF2, NAMPT, NANOS1, NANOS3, NANP, NAP1L1, NAP1L4, NAPA, NAPB, NAPEPLD,
NAPG, NAPRT, NARF, NARS1, NARS2, NASP, NAT1, NAT10, NAT14, NAT9, NATD1, NAV1, NAV2, NAV3, NAXD, NAXE, NBAS, NBDY, NBEA, NBEAL1, NBEAL2, NBL1, NBN, NBPF1, NBPF11,
NBPF12, NBPF14, NBPF15, NBPF19, NBPF3, NBPF9, NBR1, NCALD, NCAM1, NCAPD2, NCAPD3, NCAPG, NCAPG2, NCAPH, NCAPH2, NCBP1, NCBP2, NCBP2AS2, NCBP2L, NCBP3, NCDN, NCEH1, NCF2, NCF4, NCK1,
NCK2, NCKAP1, NCKAP1L, NCKAP5L, NCKIPSD, NCLN, NCMAP, NCOA1, NCOA2, NCOA3, NCOA4, NCOA5, NCOA6, NCOA7, NCOR1, NCOR2, NCR2, NCS1, NCSTN, NDC1, NDC80, NDE1, NDEL1, NDFIP2, NDNF,
NDOR1, NDRG1, NDRG2, NDRG3, NDRG4, NDST1, NDST2, NDST3, NDST4, NDUFA10, NDUFA11, NDUFA12, NDUFA2, NDUFA3, NDUFA5, NDUFA6, NDUFA8, NDUFA9, NDUFAB1, NDUFAF1, NDUFAF2, NDUFAF3, NDUFAF4, NDUFAF5, NDUFAF6,
NDUFAF7, NDUFAF8, NDUFB1, NDUFB10, NDUFB11, NDUFB2, NDUFB3, NDUFB4, NDUFB5, NDUFB6, NDUFB7, NDUFB8, NDUFB9, NDUFC1, NDUFC2, NDUFC2-KCTD14, NDUFS1, NDUFS2, NDUFS3, NDUFS4, NDUFS6, NDUFS7, NDUFS8, NDUFV1, NDUFV2,
NDUFV3, NEBL, NECAB2, NECAB3, NECAP1, NECAP2, NECTIN1, NECTIN2, NECTIN3, NEDD1, NEDD4, NEDD4L, NEDD8, NEDD8-MDP1, NEDD9, NEIL1, NEIL2, NEIL3, NEK1, NEK10, NEK11, NEK2, NEK3, NEK4, NEK5,
NEK6, NEK7, NEK8, NEK9, NELFA, NELFB, NELFCD, NELFE, NELL2, NEMF, NEMP1, NEMP2, NENF, NEO1, NES, NET1, NETO2, NEU1, NEU3, NEURL1, NEURL1B, NEURL2, NEURL3, NEURL4, NEUROD2,
NEUROD4, NEUROD6, NEUROG2, NEUROG3, NF1, NF2, NFASC, NFAT5, NFATC1, NFATC2, NFATC2IP, NFATC3, NFATC4, NFE2, NFE2L1, NFE2L2, NFE2L3, NFIA, NFIB, NFIC, NFIX, NFKB1, NFKB2, NFKBIA, NFKBIB,
NFKBID, NFKBIE, NFKBIL1, NFKBIZ, NFRKB, NFS1, NFU1, NFX1, NFXL1, NFYA, NFYB, NFYC, NGDN, NGEF, NGFR, NGLY1, NGRN, NHEJ1, NHERF1, NHERF2, NHLRC2, NHLRC3, NHP2, NHS, NHSL1,
NHSL3, NIBAN1, NIBAN2, NIBAN3, NICN1, NICOL1, NIF3L1, NIFK, NIN, NINJ1, NINJ2, NINL, NIP7, NIPA1, NIPA2, NIPAL1, NIPAL2, NIPAL3, NIPBL, NIPSNAP1, NIPSNAP2, NIPSNAP3A, NISCH, NIT1, NIT2,
NKAIN1, NKAIN3, NKAIN4, NKAP, NKAPD1, NKD1, NKD2, NKIRAS1, NKIRAS2, NKRF, NKTR, NKX1-2, NKX2-1, NKX2-2, NKX2-8, NKX3-1, NKX3-2, NKX6-1, NLE1, NLGN1, NLGN2, NLK, NLN, NLRP1, NLRP12,
NLRP2, NLRP3, NLRP7, NLRX1, NMB, NMBR, NMD3, NME1, NME2, NME3, NME4, NME5, NME7, NME9, NMI, NMNAT1, NMNAT3, NMRAL1, NMRK1, NMRK2, NMT1, NMT2, NMU, NMUR1, NMUR2,
NNMT, NNT, NOAZFP, NOB1, NOC2L, NOC3L, NOC4L, NOCT, NOD1, NOD2, NOG, NOL10, NOL11, NOL12, NOL3, NOL4L, NOL6, NOL7, NOL8, NOL9, NOLC1, NOM1, NOMO1, NOMO2, NOMO3,
NOP10, NOP14, NOP16, NOP2, NOP53, NOP56, NOP58, NOP9, NOPCHAP1, NOS1, NOS1AP, NOS2, NOS3, NOSIP, NOSTRIN, NOTCH1, NOTCH2NLA, NOTCH3, NOTUM, NOVA2, NOX1, NOX4, NOX5, NOXA1, NOXO1,
NPAS1, NPAS2, NPAT, NPC2, NPDC1, NPEPPS, NPHP1, NPHP3, NPHP4, NPHS1, NPL, NPLOC4, NPM2, NPM3, NPNT, NPR1, NPR3, NPRL2, NPRL3, NPTN, NPTX1, NPTX2, NPTXR, NPW, NPY1R,
NPY5R, NQO2, NR1D1, NR1D2, NR1H2, NR1H3, NR1I3, NR2C1, NR2C2, NR2C2AP, NR2F2, NR2F6, NR3C1, NR3C2, NR4A1, NR4A3, NR5A2, NR6A1, NRAP, NRARP, NRAS, NRBF2, NRBP1, NRBP2, NRCAM,
NRDE2, NREP, NRF1, NRG1, NRG2, NRG4, NRGN, NRIP1, NRL, NRM, NRN1, NRP1, NRP2, NRSN2, NRXN1, NRXN2, NRXN3, NSA2, NSD1, NSD2, NSD3, NSDHL, NSFL1C, NSG1, NSL1,
NSMAF, NSMCE1, NSMCE2, NSMCE3, NSMCE4A, NSMF, NSRP1, NSUN2, NSUN3, NSUN4, NSUN5, NSUN6, NSUN7, NT5C, NT5C2, NT5C3A, NT5C3B, NT5DC1, NT5DC2, NT5DC3, NT5DC4, NT5E, NT5M, NTAN1, NTAQ1,
NTF3, NTF4, NTHL1, NTMT1, NTN1, NTN3, NTN4, NTNG1, NTNG2, NTPCR, NTRK1, NTRK2, NTS, NTSR1, NUAK1, NUAK2, NUB1, NUBP1, NUBP2, NUBPL, NUCB1, NUCB2, NUCKS1, NUCLEOLIN, NUDC,
NUDCD1, NUDCD2, NUDCD3, NUDT1, NUDT12, NUDT14, NUDT15, NUDT16, NUDT16L1, NUDT17, NUDT18, NUDT19, NUDT2, NUDT21, NUDT22, NUDT3, NUDT4, NUDT4B, NUDT5, NUDT6, NUDT7, NUDT8, NUDT9, NUF2, NUFIP1,
NUFIP2, NUMA1, NUMB, NUMBL, NUP107, NUP153, NUP155, NUP160, NUP188, NUP205, NUP210, NUP214, NUP35, NUP37, NUP42, NUP43, NUP54, NUP58, NUP62, NUP62CL, NUP85, NUP88, NUP93, NUP98, NUPR1,
NUS1, NUSAP1, NUTM1, NVL, NXF1, NXF3, NXN, NXNL2, NXPE3, NXPH3, NXPH4, NXT1, NXT2, NYAP1, NYNRIN, NYX, OAF, OARD1, OAS1, OAS3, OASL, OAT, OAZ1, OAZ2, OAZ3,
OBI1, OBSCN-AS1, OBSL1, OCC1, OCEL1, OCIAD1, OCIAD2, OCLN, OCRL, ODAD1, ODAD2, ODAD3, ODAD4, ODAM, ODAPH, ODC1, ODF2, ODF2L, ODR4, OFD1, OGA, OGDH, OGFOD1, OGFOD2, OGFOD3,
OGFR, OGFRL1, OGG1, OGT, OIP5, OLA1, OLAH, OLFM1, OLFM2, OLFML2A, OLFML2B, OLFML3, OLR1, OMA1, ONECUT1, ONECUT2, OOEP, OPA1, OPA3, OPALIN, OPHN1, OPLAH, OPN3, OPN5, OPRL1,
OPRPN, OPTN, OR10G2, OR11A1, OR1A2, OR2A14, OR2AE1, OR2B6, OR2H1, OR2I1, OR2J1, OR4D1, OR4D10, OR4X1, OR51B5, OR52E8, OR52Z1, OR56A4, OR5AU1, OR5K1, OR5K3, OR5K4, ORAI1, ORAI3, ORC1,
ORC2, ORC3, ORC4, ORC5, ORC6, ORM2, ORMDL1, ORMDL2, ORMDL3, OS9, OSBP, OSBP2, OSBPL10, OSBPL11, OSBPL1A, OSBPL2, OSBPL3, OSBPL5, OSBPL7, OSBPL8, OSBPL9, OSCAR, OSCP1, OSGEP, OSGEPL1,
OSGIN1, OSGIN2, OSMR, OSR1, OSR2, OST4, OSTC, OSTF1, OSTM1, OSTN, OTOA, OTOGL, OTOP2, OTOR, OTUB1, OTUB2, OTUD1, OTUD3, OTUD4, OTUD6B, OTUD7A, OTUD7B, OTULIN, OTULINL, OTX1,
OVCA2, OVOL1, OVOL2, OXA1L, OXCT1, OXLD1, OXNAD1, OXR1, OXSM, OXSR1, OXTR, P2RX4, P2RX5, P2RX6, P2RX7, P2RY1, P2RY2, P2RY6, P3H1, P3H2, P3H3, P3H4, P4HA1, P4HA2, P4HA3,
P4HB, P4HTM, PA2G4, PAAF1, PAAT, PABIR1, PABIR2, PABIR3, PABPC1, PABPC1L, PABPC4, PABPN1, PACC1, PACRG, PACRGL, PACS2, PACSIN1, PACSIN2, PACSIN3, PADI2, PADI3, PADI4, PAF1, PAFAH1B1, PAFAH1B2,
PAFAH1B3, PAFAH2, PAG1, PAGE4, PAGR1, PAH, PAICS, PAIP1, PAIP2, PAIP2B, PAK1, PAK1IP1, PAK2, PAK4, PAK5, PAK6, PALB2, PALD1, PALLD, PALM, PALM2AKAP2, PALM3, PALS1, PALS2, PAM,
PAM16, PAN2, PAN3, PANK1, PANK2, PANK3, PANK4, PANO1, PANX1, PAOX, PAPLN, PAPOLA, PAPOLG, PAPSS1, PAQR3, PAQR4, PAQR5, PAQR8, PAQR9, PARD3, PARD3B, PARD6A, PARD6G, PARG, PARK7,
PARL, PARM1, PARN, PARP1, PARP10, PARP11, PARP12, PARP14, PARP15, PARP16, PARP2, PARP3, PARP6, PARP8, PARP9, PARPBP, PARS2, PARVA, PARVB, PASK, PATJ, PATL1, PATL2, PATZ1, PAWR,
PAX2, PAX6, PAX8, PAX9, PAXBP1, PAXIP1, PAXX, PBDC1, PBK, PBRM1, PBX1, PBX2, PBX3, PBX4, PBXIP1, PC, PCBD1, PCBD2, PCBP1, PCBP2, PCBP3, PCBP4, PCCA, PCCB, PCDH1,
PCDH10, PCDH19, PCDH7, PCDH9, PCDHA1, PCDHA10, PCDHA4, PCDHAC1, PCDHAC2, PCDHB1, PCDHB10, PCDHB11, PCDHB14, PCDHB7, PCDHGA10, PCDHGA11, PCDHGA6, PCDHGA8, PCDHGA9, PCDHGB2, PCDHGB3, PCED1A, PCED1B, PCGF1, PCGF3,
PCGF5, PCGF6, PCID2, PCK2, PCLAF, PCLO, PCM1, PCMT1, PCMTD1, PCMTD2, PCNA, PCNP, PCNT, PCNX1, PCNX2, PCNX4, PCOLCE, PCOLCE2, PCSK1, PCSK4, PCSK5, PCSK6, PCSK7, PCSK9, PCTP,
PCYOX1, PCYOX1L, PCYT1A, PCYT1B, PDAP1, PDCD10, PDCD11, PDCD1LG2, PDCD2, PDCD2L, PDCD4, PDCD5, PDCD6, PDCD6IP, PDCD7, PDCL, PDCL3, PDE11A, PDE1A, PDE1C, PDE2A, PDE3A, PDE3B, PDE4A, PDE4B,
PDE4C, PDE4D, PDE4DIP, PDE5A, PDE6D, PDE6G, PDE7A, PDE8A, PDE9A, PDF, PDGFB, PDGFC, PDGFD, PDGFRA, PDGFRB, PDGFRL, PDHB, PDHX, PDIA3, PDIA4, PDIA6, PDIK1L, PDILT, PDK1, PDK2,
PDK3, PDK4, PDLIM1, PDLIM2, PDLIM3, PDLIM4, PDLIM5, PDLIM7, PDP1, PDP2, PDPK1, PDPR, PDRG1, PDS5A, PDS5B, PDSS1, PDSS2, PDX1, PDXDC1, PDXK, PDXP, PDZD11, PDZD2, PDZD7, PDZD8,
PDZD9, PEA15, PEAK1, PEBP1, PEBP4, PECR, PEDS1, PEDS1-UBE2V1, PEF1, PEG10, PELI1, PELI2, PELI3, PELO, PELP1, PEPD, PER1, PER2, PER3, PERP, PES1, PET117, PEX1, PEX10, PEX11A,
PEX11B, PEX11G, PEX12, PEX13, PEX14, PEX16, PEX19, PEX2, PEX26, PEX3, PEX39, PEX5, PEX5L, PEX6, PEX7, PFAS, PFDN1, PFDN2, PFDN4, PFDN5, PFDN6, PFKFB2, PFKFB3, PFKFB4, PFKL,
PFKM, PFKP, PFN1, PFN2, PGAM1, PGAM5, PGAP1, PGAP2, PGAP3, PGAP4, PGBD1, PGBD2, PGBD3, PGBD4, PGBD5, PGC, PGCKA1, PGD, PGF, PGGHG, PGK1, PGM1, PGM2, PGM2L1, PGM3,
PGM5, PGP, PGPEP1, PGRMC1, PGRMC2, PGS1, PHACTR2, PHACTR4, PHAF1, PHAX, PHB1, PHB2, PHC1, PHC2, PHC3, PHETA1, PHF1, PHF11, PHF12, PHF13, PHF14, PHF19, PHF2, PHF20, PHF20L1,
PHF21A, PHF24, PHF3, PHF5A, PHF6, PHF7, PHF8, PHGDH, PHIP, PHKA1, PHKA2, PHKB, PHKG2, PHLDA2, PHLDA3, PHLDB1, PHLDB2, PHLDB3, PHLPP1, PHLPP2, PHOSPHO1, PHOSPHO2, PHPT1, PHRF1, PHTF1,
PHTF2, PHYH, PHYHIP, PHYHIPL, PI15, PI16, PI4K2A, PI4K2B, PI4KA, PI4KB, PIAS1, PIAS2, PIAS3, PIAS4, PIBF1, PICALM, PICK1, PIDD1, PIERCE1, PIERCE2, PIEZO1, PIF1, PIGA, PIGB, PIGBOS1,
PIGC, PIGF, PIGG, PIGH, PIGK, PIGL, PIGM, PIGN, PIGO, PIGP, PIGQ, PIGR, PIGS, PIGT, PIGU, PIGV, PIGW, PIGX, PIGZ, PIH1D1, PIH1D2, PIK3C2A, PIK3C2B, PIK3C3, PIK3CA,
PIK3CB, PIK3CD, PIK3CG, PIK3IP1, PIK3R2, PIK3R3, PIK3R4, PIK3R5, PIKFYVE, PIM1, PIM3, PIMREG, PIN1, PIN4, PINK1, PINLYP, PINX1, PIP4K2A, PIP4K2B, PIP4K2C, PIP4P1, PIP4P2, PIP5K1A, PIP5K1C, PIP5KL1,
PIPOX, PIR, PISD, PITHD1, PITPNA, PITPNB, PITPNC1, PITPNM2, PITPNM3, PITRM1, PITX1, PITX2, PITX3, PIWIL2, PIWIL4, PJA1, PJA2, PJVK, PKD1L2, PKD1L3, PKD2, PKDCC, PKHD1, PKHD1L1, PKIA,
PKIB, PKM, PKMYT1, PKN2, PKN3, PKNOX1, PKNOX2, PKP2, PKP3, PKP4, PLA1A, PLA2G12A, PLA2G15, PLA2G1B, PLA2G4A, PLA2G4B, PLA2G4C, PLA2G4D, PLA2G4F, PLA2G6, PLA2G7, PLA2R1, PLAA, PLAAT1, PLAAT3,
PLAC1, PLAC8, PLAG1, PLAGL1, PLAGL2, PLAT, PLAU, PLAUR, PLB1, PLBD1, PLBD2, PLCB1, PLCB2, PLCB3, PLCD1, PLCD3, PLCG1, PLCG2, PLCH1, PLCL1, PLCL2, PLCXD1, PLCXD2, PLCZ1, PLD1,
PLD2, PLD3, PLEC, PLEK2, PLEKHA1, PLEKHA2, PLEKHA3, PLEKHA4, PLEKHA5, PLEKHA6, PLEKHA7, PLEKHA8, PLEKHB1, PLEKHB2, PLEKHF1, PLEKHF2, PLEKHG1, PLEKHG2, PLEKHG3, PLEKHG4, PLEKHG5, PLEKHG6, PLEKHH1, PLEKHH2, PLEKHH3,
PLEKHJ1, PLEKHM1, PLEKHM3, PLEKHN1, PLEKHO1, PLEKHO2, PLGRKT, PLIN2, PLIN3, PLIN5, PLK1, PLK2, PLK3, PLK4, PLLP, PLOD1, PLOD2, PLOD3, PLP2, PLPBP, PLPP1, PLPP2, PLPP3, PLPP5, PLPP6,
PLPP7, PLPPR2, PLRG1, PLS3, PLSCR1, PLSCR3, PLSCR4, PLSCR5, PLTP, PLXDC1, PLXNA2, PLXNA3, PLXNB1, PLXNB3, PLXNC1, PLXND1, PM20D2, PMAIP1, PMEL, PMEPA1, PMF1, PMFBP1, PML, PMM1, PMM2,
PMP22, PMPCA, PMPCB, PMS1, PMS2, PMVK, PNCK, PNKD, PNKP, PNLIPRP1, PNLIPRP3, PNMA1, PNMA2, PNMA5, PNMA6F, PNMA8A, PNN, PNO1, PNP, PNPLA3, PNPLA4, PNPLA5, PNPLA6, PNPLA7, PNPLA8,
PNPO, PNPT1, PNRC1, PNRC2, POC1A, POC1B, POC1B-GALNT4, POC5, PODXL, PODXL2, POF1B, POFUT1, POFUT2, POFUT3, POFUT4, POGK, POGLUT1, POGLUT2, POGLUT3, POGZ, POLA1, POLA2, POLB, POLD1, POLD2,
POLD3, POLD4, POLDIP2, POLDIP3, POLE, POLE2, POLE3, POLE4, POLG, POLG2, POLH, POLI, POLK, POLL, POLM, POLN, POLQ, POLR1A, POLR1B, POLR1C, POLR1D, POLR1E, POLR1F, POLR1G, POLR1H,
POLR2A, POLR2B, POLR2C, POLR2D, POLR2E, POLR2F, POLR2G, POLR2H, POLR2I, POLR2J3, POLR2K, POLR2L, POLR2M, POLR3A, POLR3B, POLR3C, POLR3D, POLR3E, POLR3F, POLR3GL, POLR3H, POLR3K, POLRMT, POM121, POM121C,
POMGNT1, POMGNT2, POMK, POMP, POMT1, POMT2, POMZP3, PON2, PON3, POP1, POP4, POP5, POP7, POPDC1, POPDC3, PORCN, POT1, POTEF, POU1F1, POU2F1, POU2F2, POU2F3, POU3F1, POU6F1, POU6F2,
PPA1, PPA2, PPAN, PPARA, PPARD, PPARG, PPAT, PPCDC, PPCS, PPDPF, PPEF1, PPEF2, PPFIA1, PPFIA2, PPFIA3, PPFIA4, PPFIBP1, PPFIBP2, PPHLN1, PPIA, PPIB, PPIC, PPID, PPIE, PPIF,
PPIG, PPIH, PPIL1, PPIL2, PPIL3, PPIL4, PPIL6, PPIP5K2, PPL, PPM1A, PPM1B, PPM1D, PPM1F, PPM1G, PPM1H, PPM1J, PPM1K, PPM1L, PPM1M, PPM1N, PPME1, PPOX, PPP1CA, PPP1CB, PPP1CC,
PPP1R10, PPP1R11, PPP1R12A, PPP1R12C, PPP1R13B, PPP1R13L, PPP1R14B, PPP1R14C, PPP1R15A, PPP1R15B, PPP1R16A, PPP1R16B, PPP1R18, PPP1R1A, PPP1R1B, PPP1R1C, PPP1R2, PPP1R21, PPP1R26, PPP1R35, PPP1R36, PPP1R37, PPP1R3A, PPP1R3B, PPP1R3D,
PPP1R3E, PPP1R3F, PPP1R42, PPP1R7, PPP1R8, PPP1R9A, PPP1R9B, PPP2CA, PPP2CB, PPP2R1A, PPP2R1B, PPP2R2A, PPP2R2C, PPP2R2D, PPP2R3A, PPP2R3B, PPP2R3C, PPP2R5A, PPP2R5B, PPP2R5C, PPP2R5D, PPP2R5E, PPP3CA, PPP3CB, PPP3CC,
PPP3R1, PPP3R2, PPP4C, PPP4R1, PPP4R2, PPP4R3A, PPP4R3B, PPP4R4, PPP5C, PPP6C, PPP6R1, PPP6R2, PPP6R3, PPRC1, PPT1, PPT2, PPTC7, PPWD1, PRADC1, PRAG1, PRAME, PRC1, PRCC, PRCD, PRCP,
PRDM1, PRDM10, PRDM11, PRDM15, PRDM16, PRDM2, PRDM5, PRDM6, PRDM7, PRDM8, PRDX1, PRDX2, PRDX3, PRDX4, PRDX5, PRDX6, PREB, PRELID1, PRELID2, PRELID3A, PRELID3B, PRELP, PREP, PREPL, PREX1,
PRH1, PRICKLE1, PRICKLE2, PRICKLE3, PRICKLE4, PRIM1, PRIM2, PRIMA1, PRIMPOL, PRKAA1, PRKAA2, PRKAB1, PRKACA, PRKACB, PRKAG1, PRKAG2, PRKAG3, PRKAR1A, PRKAR1B, PRKAR2A, PRKAR2B, PRKCA, PRKCD, PRKCE, PRKCG,
PRKCH, PRKCI, PRKCQ, PRKCSH, PRKCZ, PRKD2, PRKD3, PRKDC, PRKG1, PRKG2, PRKN, PRKRA, PRKRIP1, PRKX, PRLR, PRMT1, PRMT2, PRMT2IP, PRMT3, PRMT5, PRMT7, PRND, PRNP, PRNT, PROCA1,
PROCR, PROKR1, PROM1, PROM2, PRORP, PROS1, PROSER1, PROSER2, PROSER3, PRP4K, PRPF18, PRPF19, PRPF3, PRPF31, PRPF38A, PRPF38B, PRPF39, PRPF4, PRPF40A, PRPF40B, PRPF6, PRPF8, PRPS1, PRPS2, PRPSAP1,
PRPSAP2, PRR11, PRR12, PRR13, PRR14, PRR14L, PRR15, PRR16, PRR19, PRR27, PRR29, PRR3, PRR34, PRR36, PRR4, PRR5, PRR5-ARHGAP8, PRR5L, PRRC1, PRRC2A, PRRC2C, PRRG1, PRRG2, PRRG4, PRRT1,
PRRT2, PRRT4, PRRX1, PRRX2, PRSS12, PRSS16, PRSS22, PRSS23, PRSS27, PRSS3, PRSS35, PRSS45P, PRSS46P, PRSS51, PRSS56, PRSS8, PRTG, PRTN3, PRUNE1, PRUNE2, PRXL2A, PRXL2B, PRXL2C, PSAP, PSAPL1,
PSAT1, PSCA, PSD, PSD2, PSD3, PSD4, PSEN1, PSEN2, PSENEN, PSG2, PSG4, PSG6, PSG8, PSIP1, PSKH1, PSKH2, PSMA1, PSMA2, PSMA3, PSMA4, PSMA5, PSMA6, PSMB1, PSMB10, PSMB2,
PSMB3, PSMB4, PSMB5, PSMB6, PSMB7, PSMB8, PSMB9, PSMC1, PSMC2, PSMC3, PSMC3IP, PSMC4, PSMC5, PSMC6, PSMD1, PSMD10, PSMD11, PSMD12, PSMD13, PSMD14, PSMD2, PSMD3, PSMD4, PSMD5, PSMD6,
PSMD7, PSMD8, PSMD9, PSME1, PSME2, PSME3, PSME3IP1, PSME4, PSMF1, PSMG1, PSMG2, PSMG3, PSMG4, PSORS1C1, PSPC1, PSPH, PSRC1, PSTK, PSTPIP2, PTAR1, PTBP1, PTBP2, PTBP3, PTCD1, PTCD2,
PTCD3, PTCH1, PTDSS1, PTDSS2, PTEN, PTER, PTGDS, PTGER2, PTGER3, PTGES2, PTGES3, PTGES3L, PTGFRN, PTGIR, PTGR1, PTGR2, PTGR3, PTGS1, PTGS2, PTH1R, PTHLH, PTK2, PTK2B, PTK6, PTK7,
PTMA, PTMS, PTOV1, PTP4A1, PTP4A2, PTP4A3, PTPA, PTPDC1, PTPN1, PTPN11, PTPN12, PTPN13, PTPN14, PTPN18, PTPN2, PTPN21, PTPN22, PTPN23, PTPN3, PTPN4, PTPN6, PTPN7, PTPN9, PTPRA, PTPRB,
PTPRC, PTPRE, PTPRF, PTPRG, PTPRH, PTPRJ, PTPRK, PTPRM, PTPRN, PTPRN2, PTPRO, PTPRR, PTPRS, PTPRU, PTRH1, PTRH2, PTRHD1, PTS, PTTG1, PTTG1IP, PUDP, PUF60, PUM1, PUM2, PUM3,
PURA, PURB, PURG, PUS1, PUS10, PUS3, PUS7, PUS7L, PUSL1, PVR, PWP1, PWWP2A, PWWP3A, PWWP3B, PXDC1, PXDN, PXK, PXMP2, PXMP4, PXN, PXT1, PXYLP1, PYCR1, PYCR2, PYCR3,
PYGB, PYGO1, PYGO2, PYM1, PYROXD1, PYROXD2, PYURF, PYY, QARS1, QDPR, QPCTL, QRICH1, QRSL1, QSER1, QSOX1, QSOX2, QTGAL, QTMAN, QTRT1, QTRT2, R3HCC1, R3HCC1L, R3HDM1, RAB10, RAB11A,
RAB11B, RAB11FIP1, RAB11FIP2, RAB11FIP3, RAB11FIP4, RAB11FIP5, RAB12, RAB13, RAB14, RAB15, RAB17, RAB18, RAB19, RAB1A, RAB20, RAB21, RAB22A, RAB23, RAB24, RAB25, RAB26, RAB27A, RAB27B, RAB28, RAB29,
RAB2A, RAB2B, RAB30, RAB33B, RAB35, RAB36, RAB37, RAB39A, RAB3A, RAB3B, RAB3C, RAB3D, RAB3GAP1, RAB3GAP2, RAB3IL1, RAB3IP, RAB40B, RAB40C, RAB43, RAB4A, RAB4B, RAB5A, RAB5B, RAB5C, RAB6A,
RAB6B, RAB7A, RAB7B, RAB8A, RAB8B, RAB9A, RABAC1, RABEP1, RABEP2, RABEPK, RABGAP1, RABGAP1L, RABGEF1, RABGGTA, RABGGTB, RABIF, RABL2A, RABL2B, RABL3, RABL6, RAC1, RAC2, RAC3, RACGAP1, RACK1,
RAD1, RAD17, RAD18, RAD21, RAD21L1, RAD23B, RAD50, RAD51, RAD51AP1, RAD51AP2, RAD51B, RAD51C, RAD51D, RAD52, RAD54B, RAD54L, RAD9A, RAD9B, RADIL, RADX, RAE1, RAET1E, RAET1G, RAET1L, RAF1,
RAG1, RAG2, RAI1, RAI14, RALA, RALB, RALBP1, RALGAPA1, RALGAPA2, RALGAPB, RALGDS, RALGPS1, RALY, RAMAC, RAMP1, RAN, RANBP1, RANBP10, RANBP17, RANBP2, RANBP3, RANBP3L, RANBP6, RANBP9, RANGRF,
RAP1A, RAP1B, RAP1GAP, RAP1GAP2, RAP1GDS1, RAP2A, RAP2B, RAP2C, RAPGEF1, RAPGEF2, RAPGEF3, RAPGEF4, RAPGEF5, RAPGEF6, RAPH1, RARA, RARB, RARG, RARS1, RARS2, RASA1, RASA2, RASA3, RASAL1, RASAL2,
RASD1, RASD2, RASGEF1A, RASGEF1B, RASGEF1C, RASGRF1, RASGRP2, RASGRP3, RASGRP4, RASIP1, RASL11A, RASL11B, RASSF1, RASSF2, RASSF3, RASSF4, RASSF5, RASSF6, RASSF7, RASSF8, RASSF9, RAVER1, RAVER2, RB1, RB1CC1,
RBAK, RBAK-RBAKDN, RBBP4, RBBP5, RBBP6, RBBP7, RBBP8, RBBP8NL, RBBP9, RBCK1, RBFA, RBFOX2, RBFOX3, RBIS, RBKS, RBL1, RBL2, RBM10, RBM12, RBM12B, RBM14, RBM15, RBM15B, RBM17, RBM18,
RBM19, RBM22, RBM24, RBM25, RBM26, RBM28, RBM33, RBM34, RBM38, RBM4, RBM41, RBM42, RBM43, RBM45, RBM47, RBM48, RBM4B, RBM5, RBM6, RBM7, RBMS1, RBMS2, RBMS3, RBMX, RBMXL1,
RBP1, RBP4, RBP5, RBP7, RBPJ, RBPJL, RBPMS, RBPMS2, RBSN, RBX1, RC3H1, RC3H2, RCAN1, RCAN2, RCAN3, RCBTB2, RCC1, RCC1L, RCC2, RCCD1, RCE1, RCHY1, RCL1, RCN1, RCN2,
RCOR1, RCOR2, RCOR3, RCVRN, RDH10, RDH11, RDH12, RDH13, RDM1, RDX, RECK, RECQL, RECQL4, RECQL5, REEP1, REEP2, REEP4, REEP5, REEP6, REG4, REL, RELA, RELB, RELCH, RELL1,
RELL2, RELN, RELT, REPIN1, REPS1, REPS2, RER1, RERE, RERG, RERGL, RESF1, REST, RET, RETREG1, RETREG2, RETREG3, RETSAT, REV1, REV3L, REX1BD, REXO1, REXO2, REXO4, REXO5, RFC1,
RFC2, RFC3, RFC4, RFC5, RFESD, RFFL, RFK, RFLNA, RFPL2, RFPL4B, RFT1, RFTN1, RFTN2, RFWD3, RFX1, RFX2, RFX5, RFX6, RFX7, RFXANK, RFXAP, RGCC, RGL1, RGL2, RGL3,
RGMA, RGMB, RGPD8, RGS1, RGS10, RGS12, RGS13, RGS14, RGS16, RGS18, RGS19, RGS2, RGS20, RGS22, RGS4, RGS5, RGS6, RGS9, RGS9BP, RGSL1, RHAG, RHBDD1, RHBDD2, RHBDD3, RHBDF1,
RHBDF2, RHBDL3, RHBG, RHCE, RHEB, RHEBL1, RHNO1, RHOB, RHOBTB1, RHOBTB2, RHOBTB3, RHOC, RHOD, RHOF, RHOG, RHOH, RHOJ, RHOQ, RHOT1, RHOT2, RHOU, RHOV, RHPN1, RHPN2, RIBC1,
RIBC2, RIC1, RIC8A, RIC8B, RICTOR, RIDA, RIF1, RIGI, RIIAD1, RILP, RILPL1, RIMKLA, RIMKLB, RIMOC1, RIMS1, RIMS2, RIMS3, RIN1, RIN2, RINL, RINT1, RIOK1, RIOK2, RIOK3, RIOX1,
RIOX2, RIPK1, RIPK2, RIPK4, RIPOR1, RIPOR2, RITA1, RLBP1, RLF, RLIG1, RLIM, RLN1, RMC1, RMDN1, RMDN2, RMDN3, RMI1, RMI2, RMND5A, RMND5B, RMP64, RNASE11, RNASE6, RNASE7, RNASE9,
RNASEH1, RNASEH2A, RNASEH2B, RNASEH2C, RNASEK, RNASEK-C17orf49, RNASEL, RNASET2, RND1, RND2, RND3, RNF10, RNF103, RNF11, RNF111, RNF114, RNF115, RNF121, RNF122, RNF123, RNF125, RNF126, RNF128, RNF13, RNF130,
RNF138, RNF139, RNF14, RNF141, RNF144A, RNF144B, RNF145, RNF146, RNF149, RNF150, RNF152, RNF157, RNF166, RNF167, RNF168, RNF169, RNF170, RNF181, RNF182, RNF185, RNF187, RNF19A, RNF19B, RNF2, RNF20,
RNF207, RNF208, RNF212, RNF212B, RNF213, RNF214, RNF215, RNF216, RNF217, RNF220, RNF223, RNF224, RNF227, RNF24, RNF25, RNF26, RNF31, RNF32, RNF34, RNF38, RNF39, RNF41, RNF43, RNF44, RNF5,
RNF6, RNF7, RNF8, RNFT1, RNFT2, RNGTT, RNH1, RNMT, RNPC3, RNPEP, RNPEPL1, RNPS1, RO60, ROBO3, ROBO4, ROCK1, ROCK2, ROGDI, ROM1, ROMO1, ROPN1, ROPN1B, ROPN1L, ROR1, ROR2,
ROS1, RP1, RP2, RP9, RPA1, RPA2, RPA3, RPAIN, RPAP1, RPAP2, RPAP3, RPE, RPEL1, RPF1, RPF2, RPGR, RPGRIP1L, RPH3AL, RPIA, RPL10, RPL10A, RPL10L, RPL11, RPL12, RPL13,
RPL13A, RPL14, RPL15, RPL17, RPL17-C18orf32, RPL18, RPL18A, RPL19, RPL21, RPL22, RPL22L1, RPL23, RPL24, RPL26, RPL26L1, RPL27, RPL27A, RPL28, RPL29, RPL3, RPL30, RPL31, RPL32, RPL34, RPL35,
RPL35A, RPL36, RPL36A, RPL36A-HNRNPH2, RPL36AL, RPL37, RPL37A, RPL38, RPL39, RPL4, RPL41, RPL5, RPL6, RPL7, RPL7A, RPL7L1, RPL8, RPL9, RPLP0, RPLP1, RPLP2, RPN1, RPN2, RPP14, RPP21,
RPP25, RPP25L, RPP30, RPP38, RPP40, RPRD1A, RPRD1B, RPRD2, RPRM, RPRML, RPS10, RPS10-NUDT3, RPS11, RPS12, RPS13, RPS14, RPS15, RPS15A, RPS17, RPS18, RPS19, RPS19BP1, RPS2, RPS20, RPS21,
RPS24, RPS25, RPS26, RPS27, RPS27A, RPS29, RPS3, RPS3A, RPS4X, RPS5, RPS6, RPS6KA1, RPS6KA2, RPS6KA3, RPS6KA4, RPS6KA5, RPS6KB1, RPS6KB2, RPS6KC1, RPS6KL1, RPS7, RPS8, RPS9, RPSA, RPTOR,
RPUSD1, RPUSD2, RPUSD3, RPUSD4, RRAD, RRAGA, RRAGB, RRAGC, RRAGD, RRAS2, RRBP1, RREB1, RRM1, RRM2, RRM2B, RRN3, RRP1, RRP12, RRP15, RRP36, RRP7A, RRP8, RRP9, RRS1, RSAD1,
RSAD2, RSBN1, RSBN1L, RSF1, RSL1D1, RSL24D1, RSPH1, RSPH14, RSPH3, RSPH4A, RSPO1, RSPO2, RSPRY1, RSRC1, RSRC2, RSRP1, RSU1, RTBDN, RTCA, RTCB, RTEL1, RTEL1-TNFRSF6B, RTF1, RTF2, RTKN,
RTKN2, RTL10, RTL5, RTL6, RTL8A, RTL8C, RTL9, RTN1, RTN2, RTN3, RTN4, RTN4IP1, RTN4R, RTN4RL1, RTN4RL2, RTP3, RTRAF, RTTN, RUBCN, RUBCNL, RUFY1, RUFY3, RUFY4, RUMY1, RUNDC1,
RUNDC3A, RUNDC3B, RUNX1, RUNX2, RUNX3, RUSC1, RUSC2, RUVBL1, RUVBL2, RWDD1, RWDD2A, RWDD2B, RWDD3, RWDD4, RXFP1, RXFP4, RXRB, RXYLT1, RYBP, RYK, RYR1, RYR3, S100A1, S100A10, S100A11,
S100A13, S100A14, S100A16, S100A2, S100A3, S100A4, S100A6, S100B, S100PBP, S100Z, S1PR2, S1PR4, S1PR5, SAA4, SAAL1, SAC3D1, SACK1A, SACK1B, SACK1D, SACK1F, SACK1G, SACK1H, SACM1L, SACS, SAE1,
SAFB, SAFB2, SAMD10, SAMD11, SAMD12, SAMD13, SAMD14, SAMD15, SAMD3, SAMD4A, SAMD4B, SAMD5, SAMD7, SAMD8, SAMD9, SAMHD1, SAMM50, SAMTOR, SANBR, SAP130, SAP18, SAP30, SAP30BP, SAP30L, SAPCD2,
SAR1A, SAR1B, SARAF, SARDH, SARM1, SARNP, SARS1, SARS2, SART1, SART3, SASH1, SASS6, SAT1, SAT2, SATB1, SATB2, SATL1, SAV1, SAXO1, SAXO2, SAXO5, SAXO6, SAYSD1, SBDS, SBF1,
SBF2, SBK1, SBNO1, SBNO2, SC5D, SCAF1, SCAF11, SCAF4, SCAF8, SCAI, SCAMP1, SCAMP2, SCAMP3, SCAMP4, SCAMP5, SCAND1, SCAND3, SCAP, SCAPER, SCARA3, SCARA5, SCARB1, SCARB2, SCD, SCD5,
SCEL, SCFD2, SCG2, SCGB2A1, SCGB2A2, SCGB2B2, SCGN, SCIN, SCLT1, SCLY, SCMH1, SCML1, SCML4, SCN1A, SCN1B, SCN2A, SCN3B, SCN4B, SCN5A, SCN8A, SCN9A, SCNM1, SCNN1A, SCNN1B, SCNN1G,
SCO1, SCO2, SCOC, SCP2, SCPEP1, SCRIB, SCRN1, SCRN2, SCRN3, SCUBE1, SCYL1, SCYL2, SCYL3, SDAD1, SDC1, SDC2, SDC3, SDC4, SDCBP, SDCBP2, SDCCAG8, SDE2, SDF2, SDF2L1, SDF4,
SDHA, SDHAF1, SDHAF2, SDHAF3, SDHAF4, SDHB, SDHC, SDHD, SDK1, SDK2, SDR16C5, SDR39U1, SDR42E1, SDSL, SEC11A, SEC11C, SEC13, SEC14L1, SEC14L2, SEC14L4, SEC14L5, SEC16A, SEC16B, SEC22A, SEC22B,
SEC22C, SEC23A, SEC23B, SEC23IP, SEC24A, SEC24B, SEC24C, SEC24D, SEC31A, SEC31B, SEC61A1, SEC61A2, SEC61B, SEC61G, SEC62, SEC63, SECISBP2, SECISBP2L, SECTM1, SEH1L, SEL1L, SEL1L2, SEL1L3, SELENOF, SELENOH,
SELENOI, SELENOK, SELENOM, SELENON, SELENOO, SELENOP, SELENOS, SELENOT, SELENOW, SELL, SEM1, SEMA3A, SEMA3B, SEMA3C, SEMA3D, SEMA3E, SEMA3F, SEMA3G, SEMA4A, SEMA4B, SEMA4C, SEMA4D, SEMA4F, SEMA5B, SEMA6A,
SEMA6B, SEMA6C, SEMA7A, SENP1, SENP2, SENP3, SENP5, SENP6, SENP7, SENP8, SEPHS1, SEPHS2, SEPSECS, SEPTIN1, SEPTIN11, SEPTIN12, SEPTIN2, SEPTIN3, SEPTIN4, SEPTIN5, SEPTIN7, SEPTIN8, SEPTIN9, SERAC1, SERBP1,
SERF2, SERGEF, SERINC1, SERINC2, SERINC3, SERINC4, SERP1, SERPINA1, SERPINA12, SERPINA5, SERPINB1, SERPINB11, SERPINB13, SERPINB3, SERPINB5, SERPINB6, SERPINB7, SERPINB8, SERPINB9, SERPINC1, SERPINE1, SERPINE2, SERPING1, SERPINH1, SERPINI1,
SERTAD1, SERTAD2, SERTAD3, SESN1, SESN2, SESN3, SESTD1, SET, SETD1A, SETD1B, SETD2, SETD3, SETD4, SETD5, SETD6, SETD7, SETD9, SETDB1, SETDB2, SETMAR, SETX, SEZ6, SEZ6L, SEZ6L2, SF3A1,
SF3A2, SF3A3, SF3B1, SF3B2, SF3B3, SF3B4, SFI1, SFMBT1, SFN, SFPQ, SFR1, SFRP2, SFRP4, SFSWAP, SFT2D1, SFT2D2, SFT2D3, SFXN1, SFXN2, SFXN3, SFXN4, SFXN5, SGCA, SGCB, SGCE,
SGCG, SGF29, SGIP1, SGK1, SGK2, SGK3, SGMS1, SGMS2, SGO1, SGO2, SGPL1, SGPP1, SGPP2, SGSH, SGSM1, SGTA, SGTB, SH2B1, SH2B2, SH2B3, SH2D2A, SH2D3A, SH2D3C, SH2D4B, SH2D5,
SH2D6, SH2D7, SH3BGR, SH3BGRL, SH3BGRL2, SH3BGRL3, SH3BP1, SH3BP2, SH3BP4, SH3BP5, SH3BP5L, SH3D19, SH3GL1, SH3GL3, SH3GLB1, SH3GLB2, SH3KBP1, SH3PXD2A, SH3PXD2B, SH3RF2, SH3TC1, SH3TC2, SH3YL1, SHANK1, SHANK2,
SHARPIN, SHB, SHC1, SHC4, SHCBP1, SHD, SHF, SHFL, SHH, SHISA4, SHISA5, SHISA8, SHKBP1, SHLD1, SHLD2, SHLD3, SHMT1, SHMT2, SHOC1, SHOC2, SHOX2, SHPK, SHPRH, SHQ1, SHROOM2,
SHROOM3, SHTN1, SIAE, SIAH1, SIAH2, SIDT1, SIDT2, SIGIRR, SIGLEC1, SIGLEC14, SIGLEC5, SIGMAR1, SIK2, SIKE1, SIL1, SIM2, SIN3A, SIN3B, SINHCAF, SIPA1, SIPA1L1, SIPA1L3, SIRAL1, SIRAL2, SIRPA
